microRNA set: proteasome core complex assembly (GO:0080129)
Species: Homo sapiens
Database: miEAA, GO Annotations indirect mature

microRNAs (37):
hsa-miR-1-3p, hsa-miR-1225-3p, hsa-miR-1233-3p, hsa-miR-133a-3p, hsa-miR-140-3p, hsa-miR-155-5p, hsa-miR-1908-5p, hsa-miR-2278, hsa-miR-34c-3p, hsa-miR-3613-3p, hsa-miR-3622b-5p, hsa-miR-371b-5p, hsa-miR-373-5p, hsa-miR-4281, hsa-miR-4286, hsa-miR-4660, hsa-miR-4662a-3p, hsa-miR-483-3p, hsa-miR-484, hsa-miR-500a-3p, hsa-miR-501-3p, hsa-miR-502-3p, hsa-miR-5093, hsa-miR-5690, hsa-miR-5692a,
hsa-miR-577, hsa-miR-616-5p, hsa-miR-625-5p, hsa-miR-646, hsa-miR-663a, hsa-miR-6736-3p, hsa-miR-6787-5p, hsa-miR-6804-3p, hsa-miR-6807-5p, hsa-miR-7977, hsa-miR-890, hsa-miR-940
